Phenotype: Abnormality of the pharynx
Species: Homo sapiens
Database: Human Phenotype Ontology gene annotations
Description: An anomaly of the pharynx, i.e., of the tubular structure extending from the base of the skull superiorly to the esophageal inlet inferiorly.
Identifier: HP:0000600
Parent terms: is a Abnormality of the upper respiratory tract
Child terms with annotated genes: Posterior pharyngeal cleft (1); Abnormal pharynx morphology (227); Abnormal pharynx physiology (3)

Genes with this phenotype in their diseases (26):
- ACD (ACD shelterin complex subunit and telomerase recruitment factor): Dyskeratosis congenita (ORPHA:1775, frequent)
- ARVCF (ARVCF delta catenin family member): 22q11.2 deletion syndrome (ORPHA:567, very frequent)
- COMT (catechol-O-methyltransferase): 22q11.2 deletion syndrome (ORPHA:567, very frequent)
- CTC1 (CST telomere replication complex component 1): Dyskeratosis congenita (ORPHA:1775, frequent)
- DKC1 (dyskerin pseudouridine synthase 1): Dyskeratosis congenita (ORPHA:1775, frequent)
- GP1BB (glycoprotein Ib platelet subunit beta): 22q11.2 deletion syndrome (ORPHA:567, very frequent)
- HIRA (histone cell cycle regulator): 22q11.2 deletion syndrome (ORPHA:567, very frequent)
- HSPG2 (heparan sulfate proteoglycan 2): Schwartz-Jampel syndrome (ORPHA:800, frequent)
- JMJD1C (jumonji domain containing 1C): 22q11.2 deletion syndrome (ORPHA:567, very frequent)
- NHP2 (NHP2 ribonucleoprotein): Dyskeratosis congenita (ORPHA:1775, frequent)
- NOP10 (NOP10 ribonucleoprotein): Dyskeratosis congenita (ORPHA:1775, frequent)
- NOTCH2NLC (notch 2 N-terminal like C): Neuronal intranuclear inclusion disease (ORPHA:2289, occasional)
- NPM1 (nucleophosmin 1): Dyskeratosis congenita (ORPHA:1775, frequent)
- PARN (poly(A)-specific ribonuclease): Dyskeratosis congenita (ORPHA:1775, frequent)
- RAI1 (retinoic acid induced 1): 17p11.2 microduplication syndrome (ORPHA:1713, very frequent)
- RREB1 (ras responsive element binding protein 1): 22q11.2 deletion syndrome (ORPHA:567, very frequent)
- RTEL1 (regulator of telomere elongation helicase 1): Dyskeratosis congenita (ORPHA:1775, frequent)
- SEC24C (SEC24 homolog C, COPII component): 22q11.2 deletion syndrome (ORPHA:567, very frequent)
- TBX1 (T-box transcription factor 1): 22q11.2 duplication syndrome (ORPHA:1727, frequent); 22q11.2 deletion syndrome (ORPHA:567, very frequent)
- TERC (telomerase RNA component): Dyskeratosis congenita (ORPHA:1775, frequent)
- TERT (telomerase reverse transcriptase): Dyskeratosis congenita (ORPHA:1775, frequent)
- TINF2 (TERF1 interacting nuclear factor 2): Dyskeratosis congenita (ORPHA:1775, frequent)
- TYMS (thymidylate synthetase): Dyskeratosis congenita (ORPHA:1775, frequent)
- UFD1 (ubiquitin recognition factor in ER associated degradation 1): 22q11.2 deletion syndrome (ORPHA:567, very frequent)
- USB1 (U6 snRNA biogenesis phosphodiesterase 1): Dyskeratosis congenita (ORPHA:1775, frequent)
- WRAP53 (WD repeat containing antisense to TP53): Dyskeratosis congenita (ORPHA:1775, frequent)

Further genes annotated to more specific terms (224):
ABCD3, ACBD6, ACP5, ADA, ADA2, ADAMTSL2, ADNP, AICDA, ALG12, ALMS1, ARHGEF1, ARID1A, ARID1B, ARID2, ARSB, ASAH1, BLM, BRWD1, BTK, CARMIL2, CD19, CD4, CFAP298, CFAP74, CFI,
CIITA, CLPB, COG4, COL5A1, COL5A2, COPZ1, CORO1A, CR2, CREBBP, CTLA4, CXCR4, DCLRE1C, DNAAF1, DNAAF11, DNAAF2, DNAAF4, DNAAF5, DNAAF6, DNAH5, DNAI2, DNAJB13, DOCK8, DPF2, DRC2, DYM,
ELANE, EP300, F12, FBN1, FCGR3A, FLNA, FLT3LG, FOXJ1, FOXN1, FOXP1, G6PC3, GALNS, GAS2L2, GFI1, GIPC1, GJA1, GLB1, GLI3, GNPTAB, GNS, GUSB, HCK, HGSNAT, HLA-B, HLA-DPB1,
HLA-DRB1, HPS6, HYDIN, HYOU1, ICOS, ICOSLG, IFIH1, IGHG2, IGHM, IGKC, IKBKB, IKBKG, IKZF2, IL17RA, IL21R, IL27RA, IL6R, IL6ST, IL7R, IRF2BP2, IRF4, ITPR3, IVNS1ABP, JAK3, KATNIP,
KDM5C, KRT5, LCK, LEP, LEPR, LRBA, LRP12, LTBP3, MAGT1, MATR3, MAU2, MBTPS2, MCIDAS, MDFIC, MDM4, MED16, MGAT2, MGP, MID1, MST1R, MYSM1, NAGLU, NCF4, NEK10, NFIX,
NFKB1, NFKB2, NFKBIA, NLRP12, NME5, NME8, NUTM2B-AS1, ODAD1, ODAD2, OFD1, P4HA2, PDE11A, PHIP, PIK3CD, PIK3R1, PLG, PLP1, PLVAP, PNP, POLD1, POLD3, POLE, PRKAR1A, PRKCD, PRPS1,
PSMB8, PTCRA, PTPN22, RAC2, RAG1, RAG2, RBMX, RELB, RFXANK, RILPL1, RNF168, RNH1, RSPH1, RSPH4A, RSPRY1, SALL4, SASH3, SCNN1A, SCNN1B, SCNN1G, SEC61A1, SERPING1, SETBP1, SGSH, SH2D1A,
SH3KBP1, SHH, SLC29A3, SLC37A4, SLC4A10, SMARCA4, SMARCB1, SMARCC2, SMARCD1, SMARCE1, SOX11, SOX4, SOX9, SPAG1, SPI1, SPINK5, SRP19, STAT1, STAT3, STK11, STK36, STK4, STX3, STXBP2, TBC1D24,
TBK1, TCIRG1, TCOF1, TMCO1, TNFRSF13B, TNFRSF13C, TNFRSF1A, TNFRSF9, TOP2B, TP53, TP63, TRAF3, UNC119, UNG, UQCRH, USP9X, WAS, XIAP, XPNPEP2, ZAP70, ZBTB24, ZBTB7A, ZMYND10, ZNF341
